# FOSL1::JUND

Organism: Homo sapiens
Source: Harmonizome dataset JASPAR Predicted Human Transcription Factor Targets 2025
Set type: transcription factor
Association: target gene-transcription factor associations predicted using known transcription factor binding site motifs
Measurement: association by computational motif search

Genes (2500):
H4C15, H2AC11, H3C7, FAM25G, CHGA, BPY2B, BPY2, ZKSCAN3, OR52B2, COPS5, SGK3, UGT2B15, TMEM144, CRLF2, KRTAP5-7, PDE8B, ZNF479, IL9R, GABPB2, RGPD1, CLCA2, ATP7A, PGK1, TRIM22, ANGEL1,
OR2B6, LBP, NLRP4, PPP1R10, TTK, COBLL1, CRIPTO3, GSTO2, SERPINA9, PLAAT1, KRTAP6-1, OPN1MW3, AGXT, CHMP5, ASDURF, AKR1C1, SFTPA2, DIDO1, ACRV1, OR6K6, LRRN4CL, GAGE12B, CDH15, THOC3, CYP4F11,
CABP5, IQCF1, ARIH1, RNF212B, NANOS3, RIMBP2, SBDS, PCNX4, CDC73, RND3, NPM1, IL36G, PRR20E, NOLC1, SELENOK, GLT6D1, PRR23D2, TFDP3, DKK4, ZNF614, MKRN2OS, ZNF548, IL17F, CTR9, SPATA31D4,
SPATA31D3, KCTD18, SMARCAL1, GDNF, NDRG4, MAGEA3, DDX18, NAB1, RNASE1, EVI2A, CLDN12, STK4, SRPK2, LRRC28, PALMD, OR10G7, EMP1, DHX34, MAGEB5, SPINK6, GTF2IRD1, GUCY1A1, USP26, TMEM273, LINC02762,
HGD, DKK2, CDH19, RELA, TMPRSS11B, TTR, ZNF782, AZIN2, CHURC1-FNTB, ZNF547, HECA, NRXN1, SOCS4, CDC42SE1, NAT8, PTMS, AIG1, VPS72, EMD, AMOTL1, TRPC1, PYDC2, RGPD3, PI15, CNN1,
DNAJC12, KRTAP2-3, ACAD9, RUBCN, OR51F2, CEP95, TMEM156, MMAB, TLR4, F2RL2, GPD2, ZNF185, PGAP1, BECN1, OR11H1, TRAPPC3L, SLC38A1, PRPS1L1, MMP12, AREG, SPRR3, POTEF, CD163L1, GPR87, UBC,
OR10X1, TNFSF11, ZNF189, SERPINA2, PLEKHF2, OR4C46, TDRD3, CBY2, MRPL50, CAV2, ZNF22, ZIM3, MS4A5, MRPL37, PMPCB, SMIM36, OR51E2, OR51C1, CXXC1, UGT2B28, FMR1NB, DCLRE1B, QTRT2, NRDC, FABP9,
PCDHA5, PKHD1, IGFL1, OR10K1, NUP35, FAM236C, PMCH, GARIN1B, PRL, CACNA1D, IMPACT, ZNF133, TRAPPC8, KIR2DL4, RNLS, ENTHD1, OR4K13, GSTA5, GYPE, OR4P4, ACY1, PRPSAP2, ADRA1B, IL23A, RERGL,
F11R, PLAC8L1, ACTN2, TTC23, CFHR5, PRAMEF26, H2BC4, CNDP2, ANKRD37, AMTN, LMO7, OR2T5, BCR, CD68, PADI1, KCNMB3, OR11H7, PHF20L1, KCTD3, SLC67A1, NBPF19, FBF1, EIF2AK1, GSG1, KRTAP21-1,
ADCYAP1, GBP7, BEST4, LIPH, ISG15, HTATIP2, ACD, CREB3L4, KIFAP3, RFX1, TRIM55, DST, NDUFA11, TET2, TBC1D26, TCEAL7, CLDND1, OOSP2, H3C13, ITIH2, DAW1, LPXN, SLC41A3, EPHB3, LRRC70,
NTNG2, OR11H12, ANKRD20A1, SMIM20, ZBED3, CAPN2, ARL17B, ANTXR2, SEPTIN7, PEF1, FMC1-LUC7L2, GZMK, RNF141, YTHDF3, RAD17, DMD, BRIP1, RBM3, MTMR2, PPP1R15A, ZNF138, PRPF4, CDC26, LILRB4, KRTAP4-8,
NOL6, NT5C1B-RDH14, PROCR, TM2D1, DDHD2, GUCA1C, SLC25A21, TAGLN2, RNF148, EIF5AL1, CD180, IPO5, BTNL3, OR2C3, DIO2, IFTAP, DUSP28, BAZ2A, NAA15, HTN3, DHDDS, PSMD12, ZDHHC11, TAFA4, GPR107,
EXOG, DCTN4, MAGEA1, TRIM6-TRIM34, MICALL1, CCDC54, GRAMD2B, PRPF18, CASP4, OR6K3, WDR62, CBLN2, IL1A, MUL1, CD160, PRMT9, ZNF512, HDHD2, IL31RA, JCAD, MYOCOS, RBM33-DT, COX7A2, RASSF6, PFN2,
ARL13A, NR1I3, SENP8, MX2, SSU72L2, SSU72L1, SSU72L4, CRHBP, LRRC74A, OR9I1, KLRC4-KLRK1, MGAM, OR6A2, MS4A7, MS4A14, FKBP2, SMCO3, KCTD11, KRTAP5-10, SYNE2, OR10G8, RNF182, SPATA2, NDUFA2, TNS4,
ZNF674, NFIA, OCM2, DDX27, RSKR, ZNF486, CEP152, AVEN, MRPS21, MAPRE2, MPP4, COX7B2, SH2D1B, CENPS-CORT, ANKRD22, ZNF217, OTUB2, SEPHS2, SHBG, PLA1A, FURIN, IFNK, CHD1L, APOH, IFIT1,
SLC22A7, KPNA2, MAPK13, SCGN, SRI, TMPRSS11E, OR52R1, FAM110A, CXCR1, TAC1, DEPDC5, IL33, KRTAP2-2, MYO1B, NR3C1, TRMT9B, CCDC160, KDM6A, ZNF571, OR4K14, RIC3, MNDA, ATF7IP2, CYLC1, IGSF1,
SPATA19, CLDN18, RPS3, ENAM, SLC9A8, ATP6V1B1, FBXO8, CASP1, TCP11X2, IL36B, DSCAM, BPNT1, PNLIPRP3, ANTXRL, YIPF1, CD200R1, CCNB3, ACOD1, FCRLB, FHL5, DNMBP, KRTAP19-3, GUCY2F, TRIM77, SLITRK5,
HLA-DQA1, SCIMP, NLRP8, MUC15, SRARP, ABHD16A, IGF1, TFEC, SLC44A5, TOM1L1, FCRLA, TAS2R10, TM4SF4, CFAP73, OR10AG1, ADGRL2, FANCM, JCHAIN, TRIM28, OSTN, LZTS1, CD163, CSTA, OR51G1, DEFB108B,
UHMK1, PDE7B, HMGXB3, RBAK-RBAKDN, NCOA7, OR8K1, SHLD2, ODAPH, RDH13, ACSBG1, ZNF391, NPPC, OR2T7, MSS51, PCDHGC5, COL10A1, SPINT4, KIF20B, SPECC1, MTRF1, FRMPD2, P4HA3, IFNA8, CLEC2D, NACA2,
SELENOP, SLC6A18, TYK2, OR9H1, ELOF1, ZNF229, CC2D1A, COMMD3, RBCK1, IL26, C1QTNF1, ABCA9, CLDN34, SH3D19, GPR15LG, STON1-GTF2A1L, BSND, OR10Z1, CXCL10, FPGT-TNNI3K, LOXL2, ATAD5, DTX2, PIK3C2G, DLC1,
ACSF3, P2RY8, MAGEL2, OR4Q3, HNRNPH2, TAAR1, ATAD1, CCDC121, H2BC15, TAS2R39, GZF1, GPR3, STK38L, BBOX1, CDK5RAP3, PGAP2, NMUR2, STRA6, HAUS5, SLC13A4, SLU7, RNF44, PPIG, VGF, COL5A2,
NUP133, ZNF562, ASZ1, DGKB, ANK2, PDCD1LG2, SSBP1, SLC19A1, CEACAM21, DDR1, SYS1, SEC14L1, RPRD1A, MUCL3, CEP20, RBMS2, OGT, CNOT6, XAGE1A, FER, PRAMEF11, AASDH, LRRC17, FRMD4A, ANKDD1B,
BIN3, HBS1L, OR7D2, MRPS16, TIPRL, BBC3, SCHIP1, H2BC12, GUK1, CYB5R2, NLRP1, CLRN3, BTK, TMEM39B, KCNJ16, RFC3, TSHR, SLC25A36, DISP1, MMP7, TREML4, TZMP1, FAM177B, ZNF510, OR52N5,
GLIS3, CAPN7, DPH3, SULT1C4, LCOR, PGK2, METTL4, NDC80, LENG8, DUSP12, SLC36A2, CXCL8, FOLR2, CDADC1, VN1R2, KRTAP4-6, PTPMT1, CRYBB3, POLR1B, P2RX7, RIMS1, GREM1, PCDHA9, FBXW10, OR3A1,
VPS35L, SIGLEC16, SLC6A5, PTMA, KNL1, SMPD1, ITGB5, TMIGD3, SNAPC5, BTNL2, ADH7, AFF1, FXYD2, SPACA4, CD22, SCGB1D1, SMR3B, LDHA, YPEL5, UBXN10, OR52L1, OR8K3, LMTK2, EAF1, LORICRIN,
CLK4, SIRT4, IFRD1, OTOL1, GCNT1, RIMKLB, NR4A3, ZNF146, RGPD2, TMEM247, CTAGE8, FCRL6, OR52A5, RAB11A, CPE, ZNG1A, LGALS12, SPDYE1, BSN, MIB2, WNT1, BDKRB1, SPAG11A, TAF3, ISCA1,
LILRB1, ADIPOR2, WDR18, AMZ1, DYNLT4, PKIB, SERINC1, IMPG1, PRORP, RNPEPL1, PHOSPHO2, KLHL23, CFAP210, BPIFC, CFH, CENPI, PCM1, SH3GL2, HBZ, CCDC198, NUDT10, MALSU1, SPATA31D1, ABCC1, ATP1B4,
IST1, SLC47A1, CHIA, NR5A2, ZNF25, ANAPC16, LINC02268, FER1L6, OR2T6, TMPRSS7, UGT2B10, KLK2, OR4K5, MAGEA8, ZNF716, PCDHGA5, SMLR1, MRLN, ZNF606-AS1, PPP1R21, SAP30, LY6K, SPRR2D, TEX12, MBTPS1,
USP17L2, WDR6, OR14A2, ACTBL2, UTP14A, TEX13D, STMN4, RERG, CD70, SLC18A1, CSF1, CDRT4, CSNK1G3, CECR2, KCNF1, SLC35F2, EIF2B5, KRTAP5-4, INSIG1, ZNF474, ZNF475, FKBP15, CAPZA2, PBDC1, NR1H4,
SSU72L5, TMPRSS11D, GABRA2, UCN2, PCDHGB6, RNF103-CHMP3, L3MBTL3, DEDD2, FASLG, FOXK2, PRDM9, BRINP3, ATG9B, RFT1, HOOK3, PCED1B, ZFYVE26, PTRH2, CCDC70, PCDHB9, AKR1B10, KCNH8, CLIC2, FAM117A, GALNT8,
ZNF516, SLC35B4, TAAR9, MINDY4B, WBP11, SSU72L3, RANBP6, PRDX2, THSD8, SPDYE2, ZACN, PRKD2, ZSCAN20, PIKFYVE, ZNF699, USP38, SLC22A14, GATB, IGFL2, YJU2, TRIM49D2, OR3A2, ANKHD1-EIF4EBP3, ANKHD1, LUM,
TEX50, H2AB2, TMPRSS11F, TOR3A, POC1B-GALNT4, CORO7-PAM16, GDI2, OTULIN-DT, MAGEA2B, OR2A12, ATP6V1C2, SLC35B3, PCDHB3, UVSSA, ANKFN1, HAUS4, JADE1, C8B, GNAS, PLEK2, CPNE5, PNPLA4, LCE3B, CRABP2, ZNF558,
MBD3L1, SMIM31, SERPINH1, HHIPL2, RNASEL, CDCA4, HTN1, ZNF830, PFKM, CD55, LOC100996750, SAXO1, RRAGA, BET1, GCLC, NUDC, CHMP4B, INSL4, SPATA7, MPIG6B, SPAM1, SPDYE2B, TCEANC, LOX, OOSP4B,
PFKP, EMCN, PCNP, TSC22D3, INCENP, CEACAM1, PTPRU, BMP10, OARD1, H2AL3, OR8K5, CLCF1, CKS1B, SHC1, NEDD9, TPBG, KRT28, TBX22, OR10H1, ABLIM3, ADAM28, ARHGAP19, REXO2, CDK5RAP2, GIMAP6,
DEFA4, RPN2, PIN4, LNX1, BAG1, TNS2, REG3A, NEU2, HSFY1, LIN28B, KLF9, BMERB1, TPRX2, MMP2, SEC24C, NTN1, LCA5, KRTAP9-8, KRTAP9-4, SYNGAP1, FGF13, OR52J3, FGFBP1, OR52I2, SEC24A,
TEX36, UGT1A7, APOBEC2, KCNJ6, GATA6, SGCD, LYST, CP, CASP14, TMEM31, OR8U1, CATSPER1, EPGN, SPZ1, REG1A, CD79A, MMP25, SAMD4B, GMFG, KRTAP9-3, FARP1, APCS, COX19, UTS2, ECM1,
TOMM40, SCARA5, ETDB, KLKB1, LIPE, CYTH4, ASCL5, IL38, SORBS2, SLMAP, CYP4X1, RB1CC1, CDK16, CR2, SV2B, PRR5L, OR10T2, PXDNL, FABP2, LSG1, H2AC4, RAB3A, RHOD, TMEM222, TINAG,
SLC20A2, ARHGAP10, SNRPA, CCDC172, ATP1A4, N4BP1, INO80C, A4GNT, SPRR1B, PLSCR5, CLTA, SLC25A41, ATP10B, GJD4, OR5BS1, DNALI1, SNX13, ZNF536, FAM91A1, OR1B1, OR4K15, VEGFD, DCX, ZNF630, SOAT1,
PAAF1, IL36R, TERB2, LUZP1, DCUN1D1, OR1N1, EIF2D, PDP2, RESF1, NXF1, SLC68A1, ICOS, OR5P2, PPIH, OR51B2, GSTM5, FAM81B, ERCC1, LRRC53, OR4M2B, S100G, RUNX2, TXNDC12, BTF3L4, OR14L1,
PITRM1, PLPBP, ATP6V1G3, TTLL10, TYRP1, GLYAT, ZNRF2, KRT35, LYZL1, SLTM, ZCWPW2, ODF1, GPN3, DHRS3, HSPB7, KIR2DS2, ST3GAL4, FCGR1A, RAB7A, NEO1, ARMCX1, COMMD3-BMI1, CYP4Z1, OR8S1, ZNF397,
LIPK, HCRT, PAPOLA, GIPR, ABCA13, SLC45A2, DNAJB6, IFNA16, TBC1D28, OCRL, FLG2, TAS2R4, TPPP2, TIGD6, SEPTIN14, OR4A5, CFC1, YLPM1, NPIPB7, OR10G2, OSBPL10, DDX56, CRYAB, OR4X1, MED4,
PAGE2, LGALS3, SIK2, TINCR, RASSF8, METTL9, RABGAP1, IL17D, GPAT2, CEMIP2, GUCA1ANB-GUCA1A, SULT4A1, VPS37B, EMC10, GARIN5A, MCM10, PARD6A, TMEM135, MTHFSD, ENSA, ZBED1, DHRSX, UBE4A, SRRM5, MYH15,
SPAG4, WNT16, CSF1R, FSTL5, BUB1, ISL2, NOP9, PPDPFL, UTP23, RCVRN, DCSTAMP, SCPEP1, MED28, DNPEP, TRMO, OLR1, PKN1, PINX1, BEND6, MOGAT1, CENPE, DDX51, CALD1, SKA1, NRBF2,
GAPDHS, CCL8, BTG1, ISY1-RAB43, MAFG, LARP7, EZHIP, AP1M1, ADNP2, STAP1, ZNF184, NOL10, ATG13, MGLL, RSL24D1, MVK, PTTG1, SARAF, MINPP1, OR2B3, GZMB, DESI2, OXNAD1, SLC41A2, KRT17,
IZUMO1, CFAP144, BCAS2, FOXA1, MYOF, SLC60A2, OR5AP2, IAPP, INTS8, ARCN1, TUBB3, SPAG6, SUMF2, OR2I1, PRDM1, MOV10L1, CCDC30, LGR5, VPS45, OCEL1, DRAXIN, ZNF366, S100P, METTL1, MYZAP,
IDS, OR9A4, STAM, TRA2A, ZNF593, NKIRAS2, CCM2, MYNN, HSF2, KRTAP21-3, LGALS9C, CCDC91, TRMT61B, MAN2B1, WDR83, LNC-LBCS, THRAP3, ABCE1, SLFNL1, OR52E2, ZC2HC1B, GLOD4, MRM3, CDC5L, ELOVL5,
GNPDA1, SLC35D4, CHEK1, MAPK6, TMPRSS4, WDPCP, ADAR, SEC24B, AGPAT4, PRAMEF10, CCNB1IP1, ARSH, COX18, YOD1, PLCL2, PROSER3, HSPB6, EOLA1, TMPRSS11A, SHOX, TNFSF13B, RAI1, NEK10, CHIC1, GREM2,
REG3G, DOP1B, OR5D14, NKIRAS1, EPB41, SERPINA6, GTSF1L, CHMP2A, OR2T1, C1D, AHNAK, REELD1, SNUPN, TOPBP1, ACOX3, ALDH18A1, GPR141, SPC25, MAP3K20, THUMPD3, SRGAP2, PWP1, HLA-E, TCP11, RNASEH1,
SCFD2, CSDE1, UBR4, GBP5, CXCL17, OR4F17, SLC9B1, OR51B6, PPIL3, ASMT, CENPW, OR6B3, SLC22A10, OR1E1, STMND1, OR56A4, CEP295, RPL36A-HNRNPH2, RPL36A, FBRS, OR2T8, CHTOP, PRAMEF4, HNRNPCL4, LRRTM2,
ICE2, OR2L2, GGA1, OR2M5, HPS5, CD3D, MSANTD3, LMBR1L, RIOK1, SLC25A2, RPL23, RAB30, DENND6A, TUBA4B, ZCCHC3, SMARCAD1, IWS1, CHCHD2, ECH1, TECPR2, CINP, ZNF212, SLC71A2, FBXO38, FAM156B,
TMEM39A, METTL2A, METTL2B, LLGL1, TBC1D3G, UBQLN3, TMX2, OR4C45, MED19, APOBEC1, OR2L13, RLF, ADO, SPEM3, UBR1, TAS2R9, HTR3A, DNAH1, CLN8, ZFY, EYS, ANAPC2, GABRR2, RIC8B, CFAP54,
SSTR2, HACD4, LARP6, IRGC, OR10R2, PIK3CA, FCF1, AREL1, GPR22, ENKUR, ST6GALNAC6, MICU3, IL1RAP, DNAJC30, BUD23, SLC7A7, MRPL52, NAGPA, KRT31, TMEM219, AADACL3, TMSB15C, LIN7C, SLC25A23, KIAA1210,
RAMP2, STAC, AGAP4, KPRP, TMEM225, PLPP6, CHRNB1, GABRR3, ZNG1F, KRABD2, SAXO5, ZNF34, GRM1, KCTD17, PRR9, SEMA4C, ATF6, GIMAP4, SRXN1, NUDT15, SUCLA2, TBC1D14, NSUN7, NUP210L, ARHGAP42,
CADPS2, GLIPR1L2, RABIF, EMC4, VPS13A, TRIM73, FSHB, RBM18, FOXM1, TULP3, ETNK1, VASP, CHST11, NFATC1, SMIM5, UNC93A, LRRC8C-DT, CHD9NB, TAF4B, GRIA1, MRPL55, EYA1, CHI3L1, ZBTB21, ZNF75A,
INO80B, GPR150, OR56A3, CRABP1, FKBP3, GPX5, CCDC191, ARHGAP11B, SLC23A1, ADAMTS9, LPL, RBPJ, PLEKHG1, RIOX2, GPR32, CFAP91, ASAH2, SNAP47, SRP68, RAP1A, GDPD2, CFAP44, COXFA4, MMP1, OR56B1,
ZC3HAV1, RABGEF1, DTNA, CLEC1A, WDR26, VCAM1, STRIT1, EBLN1, MORC1, LDLR, ICE1, CTNNB1, ZNF765, EIF1B, AHSP, OR8H3, ZSWIM4, IL20RB, PRKD1, ATP23, SPANXB1, TMEM260, TES, RPAP3, YTHDC2,
KRTAP6-3, SPMIP3, PADI4, SLC6A4, OR5AN1, TACO1, LRRC10, TEKT5, TMA7B, EVA1A, KRTAP10-12, SEPTIN2, TNFAIP6, MRPS23, KRTAP9-2, ZNF226, CABS1, ASB15, UGT1A10, MTMR11, STK40, LYPD1, ZNF800, HEATR5B, RNF133,
PRKCB, NOX1, PCDHGA2, BTLA, NLRC4, SHC4, GNE, FAAH2, TGIF2LY, TGIF2LX, H3-3B, TRAPPC5, NOAZFP, KCNJ2, SPATA31A7, SPATA31A5, SPATA31A6, ALCAM, NEBL, YAE1, RNASEH2A, RNF11, AHI1, MBD3L2B, LPAR2,
MROH7, CCT4, MOGAT3, IYD, PINLYP, BFAR, PARN, MRC1, ERLIN1, GOLGA8B, GHRHR, XAGE2, RBM39, HADH, NUBP2, DDX43, ZNF587, CLCN6, MTHFR, SPANXD, MYSM1, ORMDL3, OR13A1, HRCT1, RPS21,
RNF112, BZW1, EFCAB13, THOC6, R3HCC1L, BDP1, KXD1, TRIM40, FTO, ADAT1, SPACA3, NAF1, ZNF41, CLCN5, GUCY2C, PSMC6, CPSF6, SYNPO2L, SGCB, LRRC3, G6PC2, SYP, KRTAP12-2, ACSM5, ZBTB16,
MRPS18B, IQCF6, MBL2, SCG5, DEFB116, PRXL2C, OR5K1, NOL12, VCX2, LDLRAD2, CROCC, OR8B3, BCL2L2, COLEC11, SLC25A19, CAMSAP2, KRT24, BLOC1S2, EFCAB9, NTRK1, IBSP, SPATA31H1, ARRDC3, SELE, DDX42,
OR5AS1, KRTAP4-9, HCAR3, HCAR2, TUBGCP5, SLC25A4, ZBBX, NDUFB6, ZBTB10, MGRN1, CYB5B, NPY4R2, TAF11L11, MUC22, SMPDL3A, VAMP3, SPATA12, FMO4, ZSCAN21, FAM110B, GABARAPL1, SMCO2, FSCB, ZNF578, SRGN,
TMEM179B, PMP2, ARL14EPL, GOLGA6C, TRPV3, MAGEB2, OR52N2, MAGEA12, CSAG1, TAL2, TAF5L, ZFP42, GPD1L, ACLY, PARP11, NKAPD1, DNM3, WSB1, ABI2, OVCH2, MSR1, HSPB3, LRRC2, COMMD4, KLHL3,
USP17L7, TDP1, SDHAF3, FCAR, CORO1A, EPAS1, MASP2, RBM15, ATAT1, SLC7A11, KRTAP10-11, ING3, CCPG1, PIERCE2, CASP12, NMRK2, DNAI3, VCX3A, CDK9, GFI1, GPR34, TMED9, HPCA, AGBL3, OR52E5,
KRTAP4-5, DCLRE1A, NHLRC2, CCDC187, ARHGEF16, SPANXA2, CCL5, FMO5, CCDC178, GSTA1, DCAF4L2, SFI1, POMP, ARHGEF7, ULBP2, ZNF334, SAMD13, UBE2U, DUS4L-BCAP29, RBM22, OR6T1, TBCCD1, ZNF770, KIF2C, FMO3,
OR7A17, DUSP13B, PSMD9, SLC19A3, HEXA, OR10H3, RHOJ, CLTC, MMACHC, KRTAP4-12, GPATCH3, OR6C70, GRAMD4, ANGEL2, CUL4B, EPC1, EIF3E, EMC2, CDHR4, TAS2R42, MAPRE1, MFAP3L, SLAMF7, DAPK2, ITIH4,
NME4, H2BC6, PPP1R16B, PDHX, RNF10, KLRC1, USO1, OR5AR1, SIAH2, LCE2D, HLA-DQB2, EBNA1BP2, PIM2, PCK1, MBNL2, HSFY2, SIGLEC11, FICD, SLF2, RPN1, ELANE, CLEC10A, SPATA45, WDR17, KCNJ9,
UGT1A3, VTCN1, SLC35G2, THUMPD2, OR10H4, ZNF197, SPDYE3, TREM1, PCDHGC3, RAB37, PLEKHB2, TTC21B, WFDC9, SEMA3E, CIITA, SMARCA2, CALM1, HSD17B1, AMMECR1, GNG5B, GYS2, GPAM, SLC26A4, CBLL1, ZNF644,
CCL20, SORT1, SPDYE18, VPS41, FXYD6-FXYD2, WASHC4, OR5AL1, SHISAL1, USP17L1, MRE11, RPLP2, RNASE11, ANKRD36, UTP6, ZNF300, KRT13, MMP10, ZNF615, LMNB1, LTN1, SRPX2, ACADVL, DEFB129, CRISPLD1, SLAMF9,
TRIM49, MRPL45, PMS1, EVI2B, TCHHL1, VIT, FYCO1, HLA-DOB, PSMA7, CAMKK1, DUXB, GRM5, SH3BGRL2, TEX44, TACC2, OR13D1, ADGRD2, SMIM30, IKZF3, PI3, MKRN3, NFAT5, CC2D1B, GRXCR1, OR8J1,
OR5L1, DENND4B, PYDC5, AKAP17A, GCNT2, ZBTB8A, H2BC13, PBX1, SPSB2, PIWIL3, PKLR, UBE2NL, S100A2, ASTL, GPC3, ATP13A3, IL2, MLPH, ATG101, FLRT3, OR1J1, MAPKBP1, SPATA31F1, SLC16A1, DCAF15,
SERTM1, G3BP2, SNRNP200, GOLGA8K, ZNF705G, CDC37L1, CDKAL1, RFX6, CHCHD5, BRIX1, SMIM40, OR1Q1, RNASE7, CPA4, CCDC183, RUNX1, WNT2B, FETUB, RASSF3, TMEM86B, BIRC3, TCOF1, SLC36A3, PTPN2, OR5C1,
PM20D1, TNNI3, STH, PRSS55, PTPN6, CLEC1B, MRPL49, FAU, HMGB1, PKD2L2, SESN2, PEX12, ZSCAN4, BUD13, COL4A2, OR51V1, SIAE, SIRPA, AEBP1, SULT1E1, CPLX2, KRTAP9-9, CRISP2, GDAP1L1, ZFP37,
VCP, DNASE2B, CALU, AP4E1, TCEAL2, QSOX1, MIURF, CDC42EP3, TRIB3, PEX11G, SLC16A9, CAMKK2, MORC4, SLC39A12, CBLL2, CCDC32, FERMT1, GSTM1, GPRIN1, MRAP, SLC7A2, SRP72, BPIFA3, ENTREP1, RYR1,
PSMB4, SNX21, TNNC2, HEPACAM2, DSG1, RAB6D, ROBO4, ADAMDEC1, NRROS, KRTAP6-2, PRAMEF15, UBAP2L, VNN1, RPGRIP1L, NAPSA, DUSP22, CGNL1, CDC16, IDH1, GRHL3, ZNF783, DCHS1, DEFB127, TTLL7, SCYGR3,
GLYATL1, RBSN, PRKAB1, METTL14, SNX20, PMFBP1, OR4C11, MGAM2, FASTKD1, TDG, UQCC6, SAMSN1, OR4M1, CASP3, TRIM29, ZNF225, CYP3A7-CYP3A51P, FHIP1A, OR10D3, PRAMEF14, PRAMEF13, GOLGA6L2, PIGU, HSFX4, LRRC49,
AWAT2, PODN, FLG, ALDH8A1, CDY1, LOC105378220, OR4N4, OR4N4C, IL2RB, GNPAT, FSAF1, DEFA5, TNP1, OR56A5, FGFBP2, PCMTD2, IFT88, LRP10, HSD17B13, LINC02893, HEPH, SULT2A1, ZNF677, DDR2, LTA4H,
ZNF709, PSKH2, OR4L1, ARL8B, ACVRL1, ENGASE, MAP4K2, IFITM10, RAB3C, REM2, OR2M7, TMEM67, ZNF705A, CD99L2, SBK3, BCL7A, ARHGEF10, OR5D3, SMAP1, SOD3, ANXA10, IL32, APOBEC3C, TRPM6, ZNF93,
LETM2, OR56B4, MAPK8, CYP1B1, SCGB2A2, LACC1, BAAT, NPAT, ATM, GCNT3, CENATAC, PSORS1C1, MMP13, GNRH2, CD109, RPS10-NUDT3, PSAPL1, SH2D3C, ZNF420, ASCL4, PPIAL4G, MRO, N4BP2L1, UQCC1, ANKRD34C,
PSMD14, PPIAP39, ZFX, IMMT, PRSS23, MAGED4, SAR1B, PECAM1, CTCF, SYNDIG1, RBBP6, ALG2, SEC61B, ACKR4, OR10G6, HBD, NUDT19, COA4, GFM2, NSA2, PELI2, PCDHB5, SLC6A2, BCL11B, SLAMF8,
EEF1A1, RNGTT, MBD3L5, EFCAB8, IQCK, ACTR1B, ALOX5AP, PHB1, TMOD3, PRKAR1A, HSPG2, DCP2, NCK2, DEFB103B, CMTM8, NIPA1, MAGEB1, WASH8P, GPATCH2L, OR4D9, GLIPR1, RIPPLY2, CHST7, DIPK2B, SPATA17,
SLC26A7, OR7G1, UBE3C, BTBD16, PATJ, SULT1A2, EGR2, C1QTNF9, TRPV1, LHFPL7, UBAP1L, IFNE, P2RY13, PDE4D, FAM3C, RPL39L, DNASE1L3, SPEM2, P2RY2, VWA3A, NUGGC, ARF5, SYT12, ATP2A1, LRRIQ3,
FPGT, CLINT1, OR5L2, TTF2, SLCO6A1, LYG2, ISLR, CTSG, CRLS1, LUC7L2, MOB1B, HPX, OR5M3, ZNF595, KRT32, VKORC1L1, SCYGR6, CYP2D7, OR5K3, CCL18, IVL, S1PR4, OR4F21, NPIPB11, NPIPB12,
GALNT18, FEM1C, APOC3, GZMA, USP17L22, USP17L20, XPC, OR12D3, VCY, OGFOD1, PLA2G4D, BABAM2, CEP44, SLC31A1, PROM2, MPZ, TMBIM4, RTF1, RCAN1, AURKC, MINK1, TLCD5, VEPH1, ZNF660, GPR160,
P2RY6, ADGRE5, LRRC43, NME2, OR51I2, LIMS3, ADRA2B, SERTM2, DHRS2, XYLB, TMEM101, PZP, UGT2B7, SLC6A13, PLCG2, MS4A13, SRFBP1, TAAR2, MECR, INSL5, HABP2, STOML1, PML, TBCK, MYOZ2,
THAP6, PALLD, RPL19, OR5AK2, GYPC, ZNF90, CALN1, PPIAL4H, PCBP2, MEPE, DCAF8L2, PRNP, SLC27A4, ANGPTL4, NMNAT2, MMRN2, UGT3A2, CRISPLD2, TF, GABRB2, TREH, WHR1, ESRP2, RPA4, TIMM10,
UBQLNL, RAB40A, CCDC184, KAT8, GUCA1B, ZNF440, KCTD16, HMHB1, MPP2, TRIM51G, USP25, B3GALT2, SLC22A16, SLC2A9, LRRC37A2, DPPA2, KLRK1, ZNF670, MNAT1, CCDC12, PPFIA1, GNAO1, OR6Q1, TYR, MED7,
RSU1, SMIM18, MTMR6, SETD4, SLC22A12, GOLT1A, MYL4, FABP3, PTGFR, CCR5, OR6C68, DCBLD1, ZNF627, ANO3, MICA, COL13A1, OR13C9, SCGB1D4, ZNF776, FGF1, MED12, OR13C2, PTHLH, RAD51B, SLC48A1,
PAGE2B, COMMD7, OR2T10, AIMP1, OSBPL2, OR52K2, YEATS4, CCR3, MYL5, MAGEA11, POLR2J3, TRIM54, ZAN, ODAM, MS4A1, CMTM1, ARSF, S100A7, MARCHF7, MMP26, MMP9, PRAMEF8, DYDC2, EMB, AK2,
PSMB5, VXN, ERCC6L2, EMC1, DDX46, PGC, TCEAL6, TRIM51, HNRNPA1L3, PMEL, SFRP4, FAM151B, SPATS2, ZNF556, CYGB, OR7E24, TTLL2, CRY2, LMOD3, FAM185A, KRTAP13-1, CHURC1, FAHD2B, ZNF367, CSNK1G2,
BRAF, ANAPC10, RNF7, WFDC3, DNTTIP1, TEAD1, MTURN, PARPBP, NUP37, NSMF, NOC4L, RNPS1, EFR3A, ZGRF1, ZFYVE27, ATP9B, PDE7A, NCBP1, TSTD2, CLU, OSGEP, NF1, RBM23, CHEK2, ARG2,
USP36, DUSP8, CTDNEP1, CYP2S1, SCYGR2, OR8G3, NUP98, CYSTM1, ZBTB11, UTS2R, PPP1R2C, PFN3, FOSB, ADGRA1, MAGEA9, THAP3, CAPZA3, PLCZ1, CYP4A22, SBSN, PRR14, CPM, TM9SF4, ZFP91, VWA5A,
PPP2CA, NSMCE2, WASHC5, POLG2, APEX1, ZDBF2, CALM2, NOC3L, NLRP11, FFAR3, PCDHGA10, CRYBB1, CENPC, MRGPRF, OR51T1, RNF166, CTU2, ANKRD2, XRN2, CLTB, GRIPAP1, CEACAM18, FAM187B, STEEP1, SV2A,
RNF139, PATE4, SLC35B1, ISX, MRPS30, ZHX3, EXOSC9, WDR4, NDUFV3, THSD1, GPC6, DAD1, GPN1, SCAMP2, TMEM175, ITPKC, ARAP3, KCNG1, WDR1, H2AC12, ARRDC4, COA6, CLCN3, NEK1, SRBD1,
TCF3, ZNG1B, SYCP2L, CNOT9, ZNF268, NSUN3, PCDHA4, NUP188, DOLK, CMTR2, ORMDL2, ZNHIT2, RPL21, AGBL1, FPR2, SKA3, MRPL57, CEP120, MAS1L, ZNF235, PCDHB14, IL7R, CD2, CEP15, MRPS18A,
DDX19A, RBMXL3, FSCN1, UBN2, CHAF1A, MBLAC1, RAB43, INF2, ZFC3H1, DXO, SPG11, MBIP, RRP1B, HOXD11, ITFG2, INHBE, SLC25A37, RANBP17, CLMP, OR2G6, IRGQ, FRMD5, OXSR1, IGBP1, ZC3H18,
VCY1B, PARP4, CDK11A, IL13RA2, POT1, IQCJ, DEPDC4, RPL34, PER1, MAP3K10, ADAM7, KLRC3, SLC16A7, RPL22L1, BAZ2B, TDRD15, GTF2H1, PP2D1, POLR3G, RHAG, DCDC2B, H3-5, AHCYL1, TRMU, DCTN2,
ZNF705B, ZNF473, VRK3, PRAMEF6, IFIT1B, DHX40, OR5B17, LCNL1, METTL22, RPL18, NUP42, MRGPRX2, ATP6V0A4, AGGF1, ATAD3B, BUB1B-PAK6, SPACA5, KIAA0408, PLEKHM2, SKIDA1, ZNF280A, TRIM42, ETS2, ACCSL, ARIH2,
SPATA6, NUF2, ZNF317, CHLSN, ZDHHC7, CPPED1, NHERF2, OR4D1, CIMIP7, DHX36, PRRT1, ADRA1A, CCDC148, PMS2, POGLUT1, HMGCLL1, UBE2E3, NFE2L1, PHF24, IL19, KRTAP19-4, SPIN4, PCDHA13, TMPRSS2, CRKL,
DHFR2, RAB4A, KLHL7, DAB2, SCOC, FHAD1, NDUFA6, IZUMO2, CHIT1, INTS7, DTL, TRIM44, RLBP1, SGPP2, IFNGR2, TP53TG5, BBS7, GK2, CWC25, ABI3BP, SERINC3, SARNP, RHOQ, DAAM2, LGALS7B

Link: https://jaspar.elixir.no/matrix/MA1143.2
